# tsc22d3

Organism: Danio rerio
Source: FishEnrichr library GO Biological Process 2018
Set type: genes annotated to a Gene Ontology biological process

Genes (53):
fstl1b, acvrl1, sybu, tcf7, gli2b, igf1, kmt5aa, smad9, msx1b, skib, tdgf1, jag1b, fgfr1a, prr7, mgaa, sox21a, fcho1, il17rd, twist1b, stk36, ankrd6b, sox19b, smad1, bambia, ap2a1,
zeb2b, ctsba, edn1, zeb2a, ddit4, nog1, glcea, ahcyl1, axin1, ved, smad5, bmper, axin2, skia, twsg1b, gli2a, nog3, map2k4a, mapk8b, ccr7, smo, runx2b, fzd8b, pkd2, nup62l,
zbtb4, max, zmiz2
